Organism: Homo sapiens
Source: ChEA3 tissue library, skin
Content: genes co-expressed with the factor in samples of this tissue

Co-expressed genes (300):
FOXE3, HOXC13, GJB5, AC009237.16, DUS2, RP3-339A18.3, CDA, TMEM265, PRRG2, RBISP2, BAK1, CDIP1, FRG2KP, VAMP8, CTC-352P4.1, TSTD1, AP1M2, VGLL1, NR2C2AP, ZFP57, TMEM40, RP11-474L11.3, KDF1, RHOD, LYLDT1,
TGM4, ANXA8, GEMIN8P2, KRT18P36, CD1D, ACY1, APEX2, RAET1G, AUP1, SOX15, S100A10, CYB5R1, EIF6, EIF3K, FXYD3, SLC38A5, RSPH6A, RP11-697E2.6, BIK, C19orf33, GAST, MYBPHL, GPR87, PRDX5, UGT1A6,
ARTN, SMIM22, RP4-539M6.19, SUGCT, SRD5A1P1, MANBAL, PPP1R11, DSCAM, IZUMO4, CYCSP19, NPW, TNFSF9, RAET1L, CYP27B1, ZBED2, S100A16, PDCD2L, IMP4, NPM3, FAM241B, EFNA1, TMEM141, NHP2P2, SEC23B, GSS,
RPS27P26, DQX1, SLAMF9, DUSP14, CPA2, GNA15, PLEK2, ROMO1, HMCES, TMEM238, RABGGTA, PRR13, CCNO, SLC2A9, CNKSR1, TAX1BP3, MUL1, NSFL1C, YDJC, GRPEL1, AAGAB, RP4-742C19.12, MRPL24, CCDC51, ATP6V1F,
RNF167, NDUFB10, BCAP31, RP11-432M8.19, RP11-296A16.1, S100A14, STK16, DYNLRB1, CYP2J2, RPS16, PGAP2, IL20RB, PORCN, HMOX2, MDH2, OTUB1, INPP5D, GREP1, CKMT1A, ZNF408, RANGRF, TUBA4A, FAU, RP11-128A6.3, MDFI,
OVCA2, BTG4, JMJD7, PSMF1, CES2, S100A11, AHCY, PRSS3, GJB3, B3GNT3, MCAT, EIF3KP2, HSF2BP, PDLIM1, ALAS1, DHRS1, PROCR, KRTCAP3, ANXA8L1, DHDH, GET3, ELMO3, MAPKAPK3, UGT1A3, RP11-763B22.3,
GSTP1, SPMIP9, CKMT1B, EI24, RP1-186E20.1, SPATA32, CIAPIN1, CARD10, INTS5, TMBIM1, HDHD3, CITED4, RNASEH2CP1, WHR1, TMEM253, HOMEZ, XDH, SAA4, NXT1, TRIM16, SLC25A39, NDUFS5P3, NOP10, RPL36, BBLN,
ARRDC1, IGFL1, OR7E91P, ECE2, ZNF296, TMX2, HES2, RP11-275F13.3, PRSS21, SLC50A1, CBLC, ACOT7, MRGPRX3, OCIAD2, FKBPL, TRAPPC1, PPCDC, SERINC2, AC096579.13, OR7E62P, SFN, CLMB, DUSP13B, RAB5IF, BTF3P15,
IRX4, ADIPOR1, ATP5MF, RPS6KA4, PRMT5, TMEM102, TRAPPC3, RPSAP59, WNT7A, C19orf53, PDLIM4, SURF2, C1orf74, HSD17B8, AC092570.1, JPT1, RASSF7, TUSC2, SUPT4H1, COPZ1, IL23A, LPAR5, TSPAN1, GALE, CAMP,
AGTRAP, CTB-60B18.23, UBL5, PPDPF, ELOVL1, CH507-42P11.2, TWNK, IRF6, HIGD2A, RPS21, ELOB, AP1S1, RP11-26H16.4, SLC22A14, FTSJ1, MKRN2OS, PRKCZ, PPP1R14B, SIRPB2, SLC4A11, PSMC4, MRPL2, ARL4D, MISP, RPS5,
SLC31A2, RCE1, ORMDL2, C1orf116, RPS26, TMEM258, ENTPD2, NDUFA7, TRMT112, LSM2, CALR3, AAMP, CPA5, SYCE3, PI4K2A, PACSIN3, SAA2-SAA4, OAS1, MIF4GD, SF3B5, NFKBIL1, SNU13, RBCK1, F12, FBXO2,
PSMD8, TOMM40L, RAB25, RPL35, ZNF219, PRELID1, OVOL2, GALNT14, TSEN34, RNF126, PROSER2, B4GALT3, MST1R, RP11-402G3.3, MRPL37, MRPL49, KPNA7, ERI3, RAE1, PRKAG1, ULBP2, PHLDA3, ATP5MC1, PLP2, RTKN

Transcription factor: HOXA1 (homeobox A1)
